Disease: Tachycardia
Species: Rattus norvegicus
Database: Rat Genome Database disease ontology annotations
Description: Abnormally rapid heartbeat, usually with a HEART RATE above 100 beats per minute for adults. Tachycardia accompanied by disturbance in the cardiac depolarization (cardiac arrhythmia) is called tachyarrhythmia.
Identifier: DOID:9002554
Synonyms: Tachyarrhythmia; Tachyarrhythmias; Tachycardias
Parent terms: is a Cardiac Arrhythmias
Child terms with annotated genes: Supraventricular Tachycardia (13); Paroxysmal Tachycardia (1); Ventricular Tachycardia (51); Reciprocating Tachycardia (1)
Evidence codes: IDA direct assay; IEP expression pattern; IMP mutant phenotype; ISO sequence orthology

Genes annotated directly (43):
- Ahcy (adenosylhomocysteinase): ISO from ClinVar PMID:19177456
- Ahr (aryl hydrocarbon receptor): ISO from CTD PMID:21115475
- Alg1 (ALG1, chitobiosyldiphosphodolichol beta-mannosyltransferase): ISO from ClinVar PMID:17576681
- Bche (butyrylcholinesterase): ISO from CTD PMID:18597747
- Cd36 (CD36 molecule): IEP PMID:26579575
- Chd4 (chromodomain helicase DNA binding protein 4): ISO from ClinVar PMID:25741868
- Col1a2 (collagen type I alpha 2 chain): ISO from ClinVar PMID:10027910
- Cryba1 (crystallin, beta A1): ISO from ClinVar PMID:11006214
- Dennd2b (DENN domain containing 2B): ISO from ClinVar PMID:25741868
- Drd2 (dopamine receptor D2): IDA PMID:8287413; ISO from CTD PMID:10721819
- Fgd1 (FYVE, RhoGEF and PH domain containing 1): ISO from ClinVar PMID:11093277
- Gal (galanin and GMAP prepropeptide): ISO from CTD PMID:10818254
- Gcg (glucagon): ISO from CTD PMID:7629900
- Gnas (GNAS complex locus): ISO from CTD PMID:9506701
- Gnrh1 (gonadotropin releasing hormone 1): ISO from CTD PMID:6350720
- Gsk3b (glycogen synthase kinase 3 beta): treatment, IDA PMID:28446231
- Htr4 (5-hydroxytryptamine receptor 4): ISO from CTD PMID:7886817
- Ins2 (insulin 2): ISO from CTD PMID:1324617
- Kcna5 (potassium voltage-gated channel subfamily A member 5): IDA PMID:15876811
- Kcnd3 (potassium voltage-gated channel subfamily D member 3): ISO from ClinVar PMID:25741868
- Kng1 (kininogen 1): ISO from CTD PMID:7027322
- Lamp2 (lysosome associated membrane protein 2): ISO from ClinVar PMID:25741868
- Lep (leptin): ISO from CTD PMID:16827954
- Lhb (luteinizing hormone subunit beta): ISO from CTD PMID:6350720
- Map2k1 (mitogen activated protein kinase kinase 1): ISO from ClinVar PMID:12370306
- Mc4r (melanocortin 4 receptor): IMP PMID:23832700
- Otog (otogelin): ISO from ClinVar PMID:10655058
- Pla2g6 (phospholipase A2 group VI): ISO from ClinVar PMID:19138334
- Rabgap1 (RAB GTPase activating protein 1): ISO from ClinVar PMID:25741868
- Rtn4ip1 (reticulon 4 interacting protein 1): ISO from ClinVar PMID:28492532
- Ryr2 (ryanodine receptor 2): ISO from CTD PMID:15749201
- Sct (secretin): ISO from CTD PMID:2103752
- Sdhd (succinate dehydrogenase complex subunit D): ISO from ClinVar PMID:25741868
- Slc25a19 (solute carrier family 25 member 19): ISO from ClinVar PMID:25741868
- Tnf (tumor necrosis factor): ISO from CTD PMID:10379864
- Trh (thyrotropin releasing hormone): ISO from CTD PMID:6350720
- Trpv4 (transient receptor potential cation channel, subfamily V, member 4): ISO from ClinVar PMID:15152081
- Ugp2 (UDP-glucose pyrophosphorylase 2): ISO from ClinVar PMID:25741868
- Vav3 (vav guanine nucleotide exchange factor 3): ISO from CTD PMID:21115475
- Vhl (von Hippel-Lindau tumor suppressor): ISO from ClinVar PMID:10878807
- Vip (vasoactive intestinal peptide): ISO from CTD PMID:3261545
- Ypel3 (yippee-like 3): ISO from ClinVar PMID:25741868
- Zeb2 (zinc finger E-box binding homeobox 2): ISO from ClinVar PMID:16053902

Genes annotated directly: ISO from ClinVar (6):
- Cacna1d (calcium voltage-gated channel subunit alpha1 D)
- Csnk2b (casein kinase 2 beta)
- Ddx3x (DEAD-box helicase 3, X-linked)
- Son (SON DNA and RNA binding protein)
- Srebf2 (sterol regulatory element binding transcription factor 2)
- Unc80 (unc-80 subunit of NALCN channel complex)

Further genes annotated to more specific terms (57):
Abcc9 Akap9 Ank2 Atp2a2 Cacna1c Calm1 Calm3 Casq2 Cic Col11a1 Creld1 Cyp1a1 Cyp3a2 Dsc2 Dsg2 Dsp Epo Eya4 Fbn1 Fkbp1b Gabra1 Gnai2 Hace1 Hcn4 Jph2
Jup Kcne1 Kcnh2 Kcnj2 Kcnq1 Klhl8 Lama4 Ldb3 Lmna Mmp9 Mybpc3 Myh7 Mylk2 Myo15a Nav2 Nos3 Nppb Pkp2 Ppp3ca Prkag2 Ptpn11 Raf1 Scn5a Setd5 Tango2
Tecrl Tnnt2 Tpm1 Trdn Trpm4 Ttn Vangl1
